Organism: Homo sapiens
Source: Enrichr library Rare Diseases GeneRIF ARCHS4 Predictions
Set type: genes associated with a disease
Resource: https://www.ncbi.nlm.nih.gov/gene/about-generif

Genes (200):
AARS1, ABL1, ACLY, ACTN4, ACTR2, ADAM9, ADIPOR2, AHCTF1, ANKRD52, ANLN, AP2B1, AP2M1, ARCN1, ARHGAP11A, ARHGAP35, BAG6, BLTP2, BPNT2, BSG, C6orf89, CALR, CALU, CANX, CAPRIN1, CARM1,
CCDC47, CCT3, CCT6A, CCT7, CDC42BPB, CERS2, CHD4, CIZ1, CKAP5, CLIC4, CLTC, CNOT1, COPA, COPG1, CRTAP, CSE1L, CTNNA1, DAG1, DDB1, DDX21, DHX9, DYNC1H1, ECPAS, EIF2AK1, EIF3A,
EIF3B, EIF3C, EIF4B, EIF4G1, EIF4G2, EIF4H, EPRS1, ETF1, EXO1, FAM120A, FAM168B, FAM178B, FUBP3, GABRE, GALNT2, GANAB, GARS1, GART, GBF1, GCN1, GSPT1, GTF3C1, HDGF, HDLBP, HEATR1,
HIRA, HK1, HNRNPU, HNRNPUL1, HSPA9, HUWE1, HYOU1, IARS1, IARS2, ICE1, INCENP, IPO7, ITGB1, KCNH2, KDELR2, KDM5C, KEL, KHSRP, KIF5B, KIFC1, KPNB1, LAMC1, LARP1, LDB1, LONP1,
LRPPRC, LRRC59, MAGEA6, MAP4, MAPK1, MDC1, MFN2, MLEC, MTOR, MYOF, NAA50, NCAPD2, NCAPD3, NCAPG2, NDST1, NFE2L1, NOMO1, NOP9, NSUN2, NUP153, NUP188, NUP205, NUP98, OSMR, PANK3,
PDCD6IP, PDIA4, PDIA6, PHF19, PICALM, PIEZO1, PIP5K1A, PKM, POLR2A, POM121, PRC1, PRKCSH, PRKDC, PRPF8, PRRC2A, PSMD2, PSMD3, PTBP1, PTPN11, PYCR1, RAB3IL1, RACGAP1, RAD23B, RPN1, SEC61A1,
SERBP1, SERPINH1, SF3B3, SLC1A5, SLC38A2, SLC39A7, SLC4A2, SLC7A1, SLK, SMG5, SND1, SNRNP200, SPAG5, SPTBN1, SSRP1, STIP1, STRN, SUPT6H, SURF4, SZRD1, TAF15, TARS1, TEAD1, TFDP1, TFRC,
TMEM63B, TOMM20, TPM4, TPX2, TRIP12, U2AF2, UAP1, UBAC1, UBAP2L, UBE3C, UBQLN1, UBR4, UGGT1, UPF1, USP24, USP5, VARS1, VCP, XPO1, XPO7, XPOT, YBX1, ZDHHC5, ZFP91, ZNF664

Gene set: Insensitivity to pain congenital with anhidrosis
